Organism: Homo sapiens
Source: Enrichr library Rummagene transcription factors
Set type: gene sets mined from supplementary tables of open-access papers
Resource: https://rummagene.com/

Genes (223):
MS4A4E, MCHR1, ARIH2, CCBE1, BARD1, MKRN1, LILRA3, ARHGEF10L, POR, LILRA1, SEC31A, DNAJC7, NUMA1, GRB10, NRP1, BCL2L12, PSTPIP2, FLOT2, FES, AKR1E2, LILRA6, ZNF638, MMAB, RBM11, MMP12,
ATP2A3, SEPSECS, TGFB1I1, NLRC5, OAZ2, ALOXE3, GRTP1, TFB1M, WBP11, HDX, SLCO2B1, FER, MTHFSD, RBM39, LDHC, PLXNC1, MBOAT7, CCDC159, LILRB5, CDK5RAP3, USP25, USP7, KIAA0408, IRAG2, OSBPL3,
AGBL5, CHI3L1, DNMT3B, NUP93, ATRIP, GPR161, CD300E, IKBKB, TG, TMEM132A, GSTM1, MX1, TP53, C1QA, MRPL49, GSTM3, NPEPPS, LRIG3, NDRG3, ATP1B3, NGDN, GSTM2, RAPSN, CD81, CENPT,
LIMS2, LILRB1, PAK1, TUBGCP6, PPARA, TXNL1, TSGA10, RABL2B, PRICKLE3, LILRA4, ACBD4, PARP14, CALCOCO2, FGL2, ST3GAL1, ITGB2, MLH3, MAN2A2, CKAP2L, IQGAP2, RAB11FIP1, PITPNC1, KRT72, SRR, ZNF410,
SALL2, SPON2, CA6, RUBCNL, FN1, MYO15B, IL1RN, ORAI2, PNMA8A, TCHP, LYPD5, MUTYH, CCM2, MLH1, METTL25, FABP2, FGFR1, KLRG1, ELAC2, COPS7A, FABP3, CHIT1, FIGNL1, TMEM67, DGKG,
DMPK, NOD2, MKRN4P, NUP42, COQ6, TFPI, ZNF880, CCDC74B, MSR1, CCDC74A, SIDT1, LILRA2, AICDA, ITPR1, B4GALT7, DHRS11, SCARB1, CYTH4, SYCE1, CHP1, SIX3, RALGPS1, DCUN1D4, ATG12, NELFCD,
TSPAN4, DCSTAMP, MOK, TCF25, PGM3, CACNB2, PGS1, NTN4, GPLD1, NAGK, YAP1, FXYD2, NSD2, TSC22D1, COL9A3, SCIN, JKAMP, PCDHGA12, LGALS2, TDRD6, CCNC, CALHM6, HK3, TACSTD2, GSTM5,
OCSTAMP, RPL9, MS4A4A, TIAM2, TMEM134, ZSWIM7, WWTR1, IL1RAP, CACNA2D4, ATG4B, SETDB2, MTIF2, PRDM8, EIF2D, HNMT, B3GALT2, IL12B, TUSC3, NOP53, IQCE, PBRM1, HBS1L, ATG16L1, EP400, CLEC7A,
MX2, NDUFS2, TMEM143, LILRB2, PPP6R3, TNFRSF1A, NAIP, RABL2A, SPACA6, ANO5, CNKSR2, FKRP, RAB30, SLC41A3, WARS1, SLC30A8, CYP2E1, STK33, TNFSF13, RPS7, CLEC5A, SDC2, MDC1

Set: PMC8530322-pone.0258316.s002.xlsx-GG 776 TH17-AA 776 TH17-Symbol TEAD1
Study: PMC8530322
